# L-ascorbic acid biosynthetic process

Organism: Bos taurus
Source: Gene Ontology annotations
Aspect: biological process
Evidence codes: IBA biological aspect of ancestor; ISS sequence or structural similarity

The chemical reactions and pathways resulting in the formation of L-ascorbic acid; L-ascorbic acid ionizes to give L-ascorbate, (2R)-2-[(1S)-1,2-dihydroxyethyl]-4-hydroxy-5-oxo-2,5-dihydrofuran-3-olate, which is required as a cofactor in the oxidation of prolyl residues to hydroxyprolyl, and other reactions.

Genes annotated directly (3):
- AKR1A1 (aldo-keto reductase family 1 member A1): involved in, ISS
- GULO (gulonolactone (L-) oxidase): involved in, ISS; IBA
- RGN (regucalcin): involved in, ISS

Identifier: GO:0019853
Synonyms: ascorbate biosynthesis; ascorbate biosynthetic process; L-ascorbic acid anabolism; L-ascorbic acid biosynthesis; L-ascorbic acid formation; L-ascorbic acid synthesis
Parent terms: is a L-ascorbic acid metabolic process; is a water-soluble vitamin biosynthetic process; is a monosaccharide biosynthetic process; is a carboxylic acid biosynthetic process; is a lactone biosynthetic process
